cocaine abuse
Xenopus tropicalis, Alliance of Genome Resources disease annotations

A substance abuse that involves the recurring use of cocaine despite negative consequences.

Identifier: DOID:809
Synonyms: cocaine use disorder
Parent terms: is a substance abuse; is a Cocaine-Related Disorders
Evidence codes: IEA electronic annotation

Associated genes (39):
- cartpt (CART prepropeptide): marker via orthology, IEA based on CARTPT (Hsa)
- fosb (FBJ murine osteosarcoma viral oncogene homolog B): marker via orthology, IEA based on Fosb (Rno)
- crhbp (corticotropin releasing hormone binding protein): implicated via orthology, IEA based on CRHBP (Hsa)
- homer2 (homer scaffold protein 2): marker via orthology, IEA based on Homer2 (Rno)
- slc6a4 (solute carrier family 6 (neurotransmitter transporter), member 4): implicated via orthology, IEA based on mod-5 (Cel)
- chrna5 (cholinergic receptor nicotinic alpha 5 subunit): implicated via orthology, IEA based on CHRNA5 (Hsa)
- ddc (dopa decarboxylase): implicated via orthology, IEA based on bas-1 (Cel)
- chrna6 (cholinergic receptor, nicotinic alpha 6): implicated via orthology, IEA based on CHRNA6 (Hsa)
- LOC100497196 (prolactin): marker via orthology, IEA based on PRL (Hsa)
- htr1a (5-hydroxytryptamine (serotonin) receptor 1A, G protein-coupled): marker via orthology, IEA based on Htr1a (Rno)
- slc18a1.8 (solute carrier family 18 member A1 gene 8): implicated via orthology, IEA based on cat-1 (Cel)
- creb1 (cAMP responsive element binding protein 1): implicated via orthology, IEA based on Creb1 (Rno)
- LOC100498019 (prolactin): marker via orthology, IEA based on PRL (Hsa)
- pdyn (prodynorphin): marker via orthology, IEA based on Pdyn (Rno)
- slc18a1.4 (solute carrier family 18 member A1 gene 4): implicated via orthology, IEA based on cat-1 (Cel)
- nr3c1 (nuclear receptor subfamily 3 group C member 1): marker via orthology, IEA based on NR3C1 (Hsa) | implicated via orthology, IEA based on Nr3c1 (Rno)
- prl (prolactin, gene 1): marker via orthology, IEA based on PRL (Hsa)
- slc18a2 (solute carrier family 18 member A2): implicated via orthology, IEA based on cat-1 (Cel)
- slc6a4l (solute carrier family 6 (neurotransmitter transporter), member 4 like): implicated via orthology, IEA based on mod-5 (Cel)
- slc18a1.5 (solute carrier family 18 member A1 gene 5): implicated via orthology, IEA based on cat-1 (Cel)
- oprl1 (opiate receptor-like 1): implicated via orthology, IEA based on Oprl1 (Rno)
- slc18a1.7 (solute carrier family 18 member A1 gene 7): implicated via orthology, IEA based on cat-1 (Cel)
- cd40lg (CD40 ligand (TNF superfamily, member 5, hyper-IgM syndrome)): marker via orthology, IEA based on CD40LG (Hsa)
- th2 (tyrosine hydroxylase 2): implicated via orthology, IEA based on cat-2 (Cel)
- ccl5 (chemokine (C-C motif) ligand 5): marker via orthology, IEA based on CCL5 (Hsa)
- gria1 (glutamate receptor, ionotropic, AMPA 1): marker via orthology, IEA based on Gria1 (Rno)
- cnr2 (cannabinoid receptor 2): implicated via orthology, IEA based on Cnr2 (Rno)
- prl.2 (prolactin, gene 2): marker via orthology, IEA based on PRL (Hsa)
- th (tyrosine hydroxylase): implicated via orthology, IEA based on cat-2 (Cel)
- fgf2 (fibroblast growth factor 2): marker via orthology, IEA based on Fgf2 (Rno)
- chrnb4 (cholinergic receptor, nicotinic beta 4): implicated via orthology, IEA based on CHRNB4 (Hsa)
- pnoc (prepronociceptin): implicated via orthology, IEA based on Pnoc (Rno)
- htr2a (5-hydroxytryptamine (serotonin) receptor 2A, G protein-coupled): implicated via orthology, IEA based on Htr2a (Rno)
- slc18a1.3 (solute carrier family 18 member A1 gene 3): implicated via orthology, IEA based on cat-1 (Cel)
- htr2c (5-hydroxytryptamine (serotonin) receptor 2C, G protein-coupled): implicated via orthology, IEA based on Htr2c (Rno)
- mapk1 (mitogen-activated protein kinase 1): implicated via orthology, IEA based on Mapk1 (Rno)
- tph2 (tryptophan hydroxylase 2): implicated via orthology, IEA based on tph-1 (Cel)
- slc18a1 (solute carrier family 18 member A1): implicated via orthology, IEA based on cat-1 (Cel)
- trpv1 (transient receptor potential cation channel, subfamily V, member 1): implicated via orthology, IEA based on Trpv1 (Rno)
